# Muller cells, Brain

Organism: Homo sapiens
Source: singleCellBase
Tissue: Brain

Markers, PMID 32051547 (2):
DKK3 SOX9

Subtypes: Muller glia cells
Papers: Glial cell diversity and methamphetamine-induced neuroinflflammation in Human cerebral organoids
